Autoimmune antibody positivity
Homo sapiens, Human Phenotype Ontology gene annotations

The presence of an antibody in the blood circulation that is directed against the organism's own cells or tissues.

Identifier: HP:0030057
Parent terms: is a Autoimmunity
Child terms with annotated genes: Rheumatoid factor positive (18); Anti-smooth muscle antibody positivity (8); Antineutrophil antibody positivity (57); Platelet antibody positive (3); Antinuclear antibody positivity (82); Antiphospholipid antibody positivity (18); Anti-glutamic acid decarboxylase antibody positivity (5); Lupus anticoagulant (8); Antimitochondrial antibody positivity (11); C3 nephritic factor positivity (1); Liver kidney microsome type 1 antibody positivity (1); Anti-liver cytosolic antigen type 1 antibody positivity (1); Insulin receptor antibody positivity (2); Anti-beta 2 glycoprotein I antibody positivity (2); Anti-citrullinated protein antibody positivity (5); Anti-aquaporin 4 antibody positivity (1); Anti-tissue transglutaminase antibody positivity (2); Anti-side-chain cleavage enzyme antibody positivity (1); Anti-insulin antibody positivity (3); Anti-islet antigen-2 antibody positivity (1); Anti-21-hydroxylase antibody positivity (1); Anti-ribosome Po antibody positivity (30); Anti-Ku antibody positivity (1); Anti-Ro52/TRIM21 antibody positivity (30); Anti-phosphatidic acid antibody positivity (30); Anti-neutrophil elastase antibody positivity (5); Anti-thyroid antibody positivity (17); Anti-BP230 antibody positivity (2); Anti-BP180 antibody positivity (2); Anti-integrin antibody positivity (1); Anti-reticulin antibody positivity (1); Anti-type VII collagen antibody (1); Anti-platelet antigen antibody positivity (1); Anti-GAD65 antibody (2); Anti-titin antibody positivity (30); Antiparietal cell antibody positivity (1); Anti-intrinsic factor antibody positivity (1); Anti-erythrocyte autoantibody positivity (3); Anti-acetylcholine receptor antibody positivity (2); Anti-complement component antibody positivity (31)

Genes with this phenotype in their diseases (40):
- ABCC8 (ATP binding cassette subfamily C member 8): MODY (ORPHA:552); DEND syndrome (ORPHA:79134); Isolated permanent neonatal diabetes mellitus (ORPHA:99885); 1 more
- APPL1 (adaptor protein, phosphotyrosine interacting with PH domain and leucine zipper 1): MODY (ORPHA:552)
- BLK (BLK proto-oncogene, Src family tyrosine kinase): MODY (ORPHA:552)
- CALR (calreticulin): Primary myelofibrosis (ORPHA:824)
- CEL (carboxyl ester lipase): MODY (ORPHA:552)
- CSF2RA (colony stimulating factor 2 receptor subunit alpha): Hereditary pulmonary alveolar proteinosis (ORPHA:264675, occasional)
- CSF2RB (colony stimulating factor 2 receptor subunit beta): Hereditary pulmonary alveolar proteinosis (ORPHA:264675, occasional)
- FADD (Fas associated via death domain): FADD-related immunodeficiency (ORPHA:306550, occasional)
- FBN1 (fibrillin 1): Stiff skin syndrome (ORPHA:2833, very rare)
- GCK (glucokinase): MODY (ORPHA:552); Isolated permanent neonatal diabetes mellitus (ORPHA:99885)
- GNAS (GNAS complex locus): Pseudohypoparathyroidism type 1B (ORPHA:94089); Pseudohypoparathyroidism type 1A (ORPHA:79443); Pseudohypoparathyroidism type 1C (ORPHA:79444)
- GRIN2A (glutamate ionotropic receptor NMDA type subunit 2A): Landau-Kleffner syndrome (ORPHA:98818, very rare)
- HLA-DRB1 (major histocompatibility complex, class II, DR beta 1): Autoimmune pulmonary alveolar proteinosis (ORPHA:747, frequent)
- HNF1A (HNF1 homeobox A): MODY (ORPHA:552)
- HNF4A (hepatocyte nuclear factor 4 alpha): MODY (ORPHA:552)
- HYMAI (hydatidiform mole associated and imprinted): Transient neonatal diabetes mellitus (ORPHA:99886)
- IFNG (interferon gamma): Idiopathic aplastic anemia (ORPHA:88)
- INS (insulin): MODY (ORPHA:552); Isolated permanent neonatal diabetes mellitus (ORPHA:99885)
- JAK2 (Janus kinase 2): Primary myelofibrosis (ORPHA:824)
- KCNJ11 (potassium inwardly rectifying channel subfamily J member 11): MODY (ORPHA:552); DEND syndrome (ORPHA:79134); Isolated permanent neonatal diabetes mellitus (ORPHA:99885); 1 more
- KLF11 (KLF transcription factor 11): MODY (ORPHA:552)
- MPL (MPL proto-oncogene, thrombopoietin receptor): Primary myelofibrosis (ORPHA:824)
- NARS2 (asparaginyl-tRNA synthetase 2, mitochondrial): DEND syndrome (ORPHA:79134)
- NEUROD1 (neuronal differentiation 1): MODY (ORPHA:552)
- NFKB2 (nuclear factor kappa B subunit 2): Deficiency in anterior pituitary function-variable immunodeficiency syndrome (ORPHA:293978)
- PAX4 (paired box 4): MODY (ORPHA:552)
- PDX1 (pancreatic and duodenal homeobox 1): MODY (ORPHA:552); Isolated permanent neonatal diabetes mellitus (ORPHA:99885)
- PLAGL1 (PLAG1 like zinc finger 1): Transient neonatal diabetes mellitus (ORPHA:99886)
- PRF1 (perforin 1): Idiopathic aplastic anemia (ORPHA:88)
- SBDS (SBDS ribosome maturation factor): Idiopathic aplastic anemia (ORPHA:88)
- STAT3 (signal transducer and activator of transcription 3): Isolated permanent neonatal diabetes mellitus (ORPHA:99885)
- STX16 (syntaxin 16): Pseudohypoparathyroidism type 1B (ORPHA:94089)
- TERC (telomerase RNA component): Idiopathic aplastic anemia (ORPHA:88)
- TERT (telomerase reverse transcriptase): Idiopathic aplastic anemia (ORPHA:88)
- TET2 (tet methylcytosine dioxygenase 2): Primary myelofibrosis (ORPHA:824)
- TRHR (thyrotropin releasing hormone receptor): Resistance to thyrotropin-releasing hormone syndrome (ORPHA:99832)
- TSHB (thyroid stimulating hormone subunit beta): Isolated thyroid-stimulating hormone deficiency (ORPHA:90674)
- TSHR (thyroid stimulating hormone receptor): Familial gestational hyperthyroidism (ORPHA:99819); Familial hyperthyroidism due to mutations in TSH receptor (ORPHA:424); Hypothyroidism due to TSH receptor mutations (ORPHA:90673)
- UBA1 (ubiquitin like modifier activating enzyme 1): VEXAS syndrome (OMIM:301054)
- ZFP57 (ZFP57 zinc finger protein): Transient neonatal diabetes mellitus (ORPHA:99886)

Genes in whose patients this phenotype was looked for and not seen (1):
- SHARPIN (SHANK associated RH domain interactor): autoinflammation with episodic fever and immune dysregulation (OMIM:620795, 0/2)

Further genes annotated to more specific terms (125):
ACP5 ADA ADA2 AIRE ANKRD55 ARPC1B BACH2 BANK1 C1QB C1QC C4A C4B CARD10 CASP10 CBLIF CCN6 CD244 CD247 CD274 CDK4 CIITA CLPB CMPK2 COL4A5 COL4A6
COPA CR2 CTLA4 CTNNB1 CYBC1 DEF6 DGKE DNASE1 DNASE1L3 DOCK11 EIF2AK4 ELANE EMD ETS1 FAS FASLG FCGR2A FCGR2B FCGR2C FCGR3B FLNA FOXP3 GFI1 HLA-DPA1 HLA-DPB1
HLA-DQB1 IFNGR1 IGHG1 IKZF2 IL10 IL12A IL12RB1 IL2RA IL2RB IRAK1 IRF5 ITCH ITGAM ITPR3 JAZF1 KIAA0319L LACC1 LBR LYN MECP2 MMEL1 MMP2 MS4A1 NFKBIL1 NLRP1
OAS2 PDCD1 PGM3 PLCG1 PLCG2 PLD4 PLEC POMP POU2AF1 PRKCD PRTN3 PTCRA PTPN2 PTPN22 PXK RAG1 RASGRP1 RFC4 RFXANK RHAG RHCE RHD RIPK1 RNU6ATAC SAT1
SCN4A SERPINA1 SLC22A4 SLC7A7 SOCS1 SOX17 SPIB SPP1 SRP19 STAT1 STAT4 STING1 TCIRG1 THRB TLR7 TLR8 TNFAIP3 TNFSF15 TNFSF4 TNIP1 TNPO3 TRAF3 TREX1 UBE2L3 WAS
